GO Biological Process Annotations 2025
Organism: Homo sapiens
Source: Harmonizome
curated annotations of genes with biological processes

## negative regulation of chromosome condensation
Genes: BAZ1B, SMARCA5

## positive regulation of glutathione peroxidase activity
Any process that activates or increases the frequency, rate or extent of glutathione peroxidase activity. (Gene Ontology, GO_1903284)
Genes: SNCA

## ectodermal digestive tract morphogenesis
Genes: FOXF1

## guanine deglycation, glyoxal removal
Genes: PARK7

## alpha-beta T cell differentiation
The process in which a precursor cell type acquires the specialized features of an alpha-beta T cell. An alpha-beta T cell is a T cell that expresses an alpha-beta T cell receptor complex. (Gene Ontology, GO_0046632)
Genes: ANXA1, ITK, PTCRA, RSAD2, TNFSF8, ZBTB7B

## DN2 thymocyte differentiation
Genes: CCR6, PTPRC

## endocardial cell differentiation
The process in which a relatively unspecialized cell acquires the specialized structural and/or functional features of an endocardial cell. An endocardial cell is a specialized endothelial cell that makes up the endocardium portion of the heart. The endocardium is the innermost layer of tissue of the heart, and lines the heart chambers. (Gene Ontology, GO_0060956)
Genes: NOTCH1, NRG1, SMAD4, SOX17, SOX18

## sinus venosus morphogenesis
The process in which the sinus venosus is generated and organized. The sinus venosus is a heart chamber attached to the atrium on the venous side of the embryonic heart. (Gene Ontology, GO_0003236)
Genes: MESP1

## regulation of fat cell proliferation
Any process that modulates the frequency, rate or extent of fat cell proliferation. (Gene Ontology, GO_0070344)
Genes: E2F1, E2F3, PER2, PID1, TFDP1, TREM2

## antibacterial peptide biosynthetic process
The chemical reactions and pathways resulting in the formation of an antibacterial peptide. (Gene Ontology, GO_0002780)
Genes: ELANE

## ornithine biosynthetic process
The chemical reactions and pathways resulting in the formation of ornithine, an amino acid only rarely found in proteins, but which is important in living organisms as an intermediate in the reactions of the urea cycle and in arginine biosynthesis. (Gene Ontology, GO_0006592)
Genes: ALDH18A1

## nitric oxide catabolic process
The chemical reactions and pathways resulting in the breakdown of nitric oxide, nitrogen monoxide (NO), a colorless gas only slightly soluble in water. (Gene Ontology, GO_0046210)
Genes: CYGB

## positive regulation of norepinephrine secretion
Any process that increases the frequency, rate or extent of the regulated release of norepinephrine. (Gene Ontology, GO_0010701)
Genes: KCNB1, STX1A

## regulation of lymphocyte mediated immunity
Any process that modulates the frequency, rate, or extent of lymphocyte mediated immunity. (Gene Ontology, GO_0002706)
Genes: HLA-E

## regulation of free ubiquitin chain polymerization
Genes: AMBRA1, PINK1

## positive regulation of axon guidance
Any process that activates or increases the frequency, rate or extent of axon guidance. (Gene Ontology, GO_1902669)
Genes: ATOH7, TUBB2B

## cellular hypotonic salinity response
Any process that results in a change in state or activity of a cell (in terms of movement, secretion, enzyme production, gene expression, etc.) as a result of detection of, or exposure to, a decrease in the concentration of salt (particularly but not exclusively sodium and chloride ions) in the environment. (Gene Ontology, GO_0071477)
Genes: SLC12A6

## cellular detoxification of methylglyoxal
Genes: PARK7

## sinoatrial node cell fate commitment
Genes: TBX18

## lens placode formation
Genes: PROX1

## guanosine-containing compound metabolic process
The chemical reactions and pathways involving guanosine-containing compounds (guanosines). (Gene Ontology, GO_1901068)
Genes: DGUOK

## menaquinone metabolic process
The chemical reactions and pathways involving any of the menaquinones, quinone-derived compounds synthesized by intestinal bacteria. Structurally, menaquinones consist of a methylated naphthoquinone ring structure and side chains composed of a variable number of unsaturated isoprenoid residues. Menaquinones have vitamin K activity and are known as vitamin K2. (Gene Ontology, GO_0009233)
Genes: CYP4F11, CYP4F12, CYP4F2, CYP4F3, CYP4F8, UBIAD1

## negative regulation of plasma lipoprotein oxidation
Genes: APOA4, APOM, PON1

## positive regulation of peptidyl-lysine acetylation
Any process that activates or increases the frequency, rate or extent of peptidyl-lysine acetylation. (Gene Ontology, GO_2000758)
Genes: DIP2A, DIP2B, PRKAA1, PRKAA2

## activation of Janus kinase activity
The process of introducing a phosphate group to a tyrosine residue of a JAK (Janus Activated Kinase) protein, thereby activating it. (Gene Ontology, GO_0042976)
Genes: JAK2, PIBF1, PRLR, PTK2B

## regulation of synaptic vesicle priming
Any process that modulates the frequency, rate or extent of synaptic vesicle priming. Synaptic vesicle priming is the formation of SNARE-containing complexes, bringing synaptic vesicle membrane and plasma membranes into close proximity and thereby facilitating membrane fusion. (Gene Ontology, GO_0010807)
Genes: NAPB, NAPSA, OSBPL2, STX1B, STXBP1, UNC13B

## retinal cone cell differentiation
Genes: CRB2, MAPRE2, RORB, THY1, USH1C

## flavin adenine dinucleotide metabolic process
The chemical reactions and pathways involving flavin adenine dinucleotide, which acts as a coenzyme or prosthetic group of various flavoprotein oxidoreductase enzymes. (Gene Ontology, GO_0072387)
Genes: VCP

## germ cell migration
The orderly movement of a cell specialized to produce haploid gametes through the embryo from its site of production to the place where the gonads will form. (Gene Ontology, GO_0008354)
Genes: CXADR, TGFBR1

## tRNA wobble base cytosine methylation
Genes: NSUN3

